Organism: Homo sapiens
Source: Enrichr library DSigDB
Set type: genes related to a drug: targets, kinase assay hits, perturbation signatures and literature links
Resource: http://tanlab.ucdenver.edu/DSigDB/DSigDBv1.0/

Genes (19):
CYP2D6 CBX1 CYP1A2 ESR2 CYP3A4 HSD17B10 IL6R HSPB1 TP53 ALDH1A1 ESR1 IL6ST CYP19A1 ITGA4 MAPT GLS ATXN2 CYP2C19 THPO

Set: raloxifene TTD 00010501
